Transcription factor: ZNF257 (zinc finger protein 257)
Species: Homo sapiens
Database: ChEA3 tissue library, innate immunity
Content: genes co-expressed with the factor in samples of this tissue

Co-expressed genes (300):
EXOG DMC1 RP11-708L7.7 GZMH PRF1 RPS7P4 CCDC197 BTBD6P1 HMGB1P39 SLC5A8 RP11-20L24.1 RP5-967N21.7 MTND2P2 OR2AG2 RP11-81H14.4 MTND5P26 CTD-2323K18.2 AC008850.3 IGHV3OR16-8 IGHV3-57 RPL9P2 MTND1P32 RP11-812E19.9 RP11-428G5.4 RP11-480G7.2
RP11-73E17.3 COX6CP14 AC098614.1 TRAJ3 KRTDAP CYP4Z2P OR2H4P TRAJ4 RP1-197J16.1 SPDYE14 RP11-874G11.1 MTND4LP22 ACTRT1 SLC6A19 ATP6V0E1P3 ZNF534 RP11-511B7.1 MSX2P1 NF1P11 RPL23AP92 RP11-111F5.6 TVP23BP1 MARK2P9 RPL7P61 AMELX
ABHD1 NF1P6 MTND4P9 MTND3P10 RP11-815I9.5 MTND4LP14 OMP RPS20P4 OR1J1 RP11-801G16.2 RPS4XP10 AK3P3 RP11-90O23.1 MTCO3P43 SFRP5 AF186192.5 RP11-304C12.4 CD8B SNRPEP5 ASB11 MTND2P32 Z98941.1 ERVFRD-3 RP4-566D2.1 CH17-212P11.4
AC073410.1 ATP5MC2P3 BX004987.1 MROH5 SERPINA5 AC064850.4 GLMN OR1R1 IGHV3-71 ZNF730 HMGN1P36 SLC39A5 RP11-123C21.1 PHACTR2P1 BMS1P21 RPL17P26 RP11-16L9.1 MTND4P26 LAX1 EOMES KRT18P63 IL12RB2 NPM1P21 CD96 ZNF69
IGBP1P4 RP11-101E5.7 TBCCD1 SLC7A9 IGFL3 HCG4 TRGV1 TRAJ33 STXBP4 AC010677.5 GUSBP5 PSTK TERB1 PLEKHS1 C10orf143 PSMC1P9 ZNF682 IGHV3-7 TRAJ22 AP000304.12 IGKV2-24 RP11-681N23.1 TRAJ42 CD3D TRAJ32
ST13P2 ECEL1P2 C1orf146 NPAP1P2 RRH BUB1B-PAK6 C6orf141 DDX50P1 ERVMER34-1 MTCO2P2 HNRNPA1P55 RPS13P2 EXOSC3 KLC3 STMND1 SERPINB5 ZNF726 SYNE4 MTND4P30 IGHV3-64 IHO1 ZSCAN25 HYAL4 ZFAND4 RP11-744K17.8
AL355480.3 OLIG3 CXADRP3 C2orf15 GDA ODAD1 TRAV5 DLK2 KLKP1 AL022397.1 ZNF273 LPAL2 ADRB3 PLA2G10 EHD3 ZNF7 ABCC13 C4BPA RBFA CYP27C1 RAD9B LDHAL6CP AC213203.1 MYH8 SPATA6L
TMPRSS2 SHOC1 TRAJ31 ZNF626 RFTN1P1 CORIN GP2 SLC36A2 SCTR POU5F1B AMD1P4 ANTXRL PRSS40A DCDC1 PDE6A ENPP6 SCART1 GLYAT BTNL9 ZNF16 PARGP1 NPM1P30 ICOS SLC52A3 TMEM40
FTH1P22 ERVFRD-1 RP11-615J4.4 AC026248.1 PRR4 RP11-366M4.15 HASPIN ACTG1P17 ASZ1 RNF212 HCG9P5 TAMM41 MAK RP11-217O12.1 TMEM177 PAIP1P1 CTCFL MCM5 ACOXL DNAH9 GS1-124K5.2 EXOSC3P1 CELA3B FER1L5 ADH4
RP11-630I5.1 ACSM2A KLRG1 ZNF578 RAB41 CYP2B6 RP11-20I23.1 DTD2 SMAGP HMGB1P31 C2orf81 RP11-617J18.1 RPUSD2 RP11-687F6.4 FRMD1 KIAA0825 ANTXRLP1 RP11-480I12.9 QRSL1 CATSPER3 CCDC198 HNRNPMP1 OFCC1 LRAT KLRA1P
TAFA1 GRK1 PORCN AC004381.8 RP11-493L12.6 RP5-1063M23.3 UPP2 ZNF876P RPL7P15 AC007326.1 TINAGL1 THEMIS AC136289.1 SYT12 LYPD5 GUSBP2 RASSF6 LY6G6E ZSCAN2 AGXT SACK1F NAPSA NPAP1 TRPV3 ACSM3
CATSPER2P1 PCDHA9 AL590235.1 TNS4 HOXA6 RP11-400K9.1 RP11-624J6.2 CYP4F11 NPM1P18 NPM1P34 BTBD18 C1orf141 ZNF969P IL2RB MUC17 RP11-177B4.1 FCRL5 OR7E126P AP006285.1 AP006285.2 C8orf34 NOL9 RP11-124D2.7 HNRNPA1P50 RPS14P4
